Organism: Homo sapiens
Source: Enrichr library HuBMAP ASCTplusB augmented 2022
Set type: marker genes of a cell type
Resource: https://hubmapconsortium.github.io/ccf-asct-reporter/

Genes (102):
C1QA, LCP2, JAML, CXCL9, CLEC12A, NCF4, CLEC5A, IGHM, PLEK, RGS1, AQP9, F13A1, HPGDS, MRC1, MNDA, CPA3, CD300LF, FOLR2, MPEG1, SIGLEC9, HCK, CD86, CD48, VSIG4, IGHG2,
SPI1, CLEC10A, CD93, MS4A14, C1QC, GIMAP5, P2RY13, CD74, IGLC3, WDFY4, APOC4-APOC2, MYO1G, HLA-DRB1, CEACAM4, TPSAB1, ADORA3, GIMAP8, CD300LB, CCR2, CCR5, C1QB, IGLC1, C3AR1, FCGR3B, PIK3R6,
FGR, HLA-DQB2, MS4A6A, GIMAP4, FCGR2B, IGKC, MS4A7, IGLC2, HK3, SIGLEC7, MS4A4A, CCL18, RNASE6, FCER1A, CSF2RB, CD163, CCL13, FPR3, TASL, TLR8, LY86, TREM2, CD300A, TMEM273, HLA-DRA,
LILRA1, MARCO, GIMAP6, SIGLEC1, IGHG3, CYBB, CD1C, IL10RA, CTSG, LYZ, SASH3, FCER1G, IKZF1, RASAL3, HLA-DPA1, PARVG, AIF1, TYROBP, CD1E, SIRPA, FCGR2C, FCGR3A, IGHG1, LILRB2, CD53,
NCKAP1L, IGHA1

Gene set: CD1c-positive Myeloid Dendritic cell - Respiratory System
